Organism: Rattus norvegicus
Source: Gene Ontology annotations
Aspect: biological process
Evidence codes: IEA electronic annotation; ISO sequence orthology

Genes annotated directly (1):
- Nrp1 (neuropilin 1): involved in, IEA; ISO

GO term: renal artery morphogenesis
The process in which the anatomical structure of a renal artery is generated and organized. Renal arteries supply the kidneys with blood.
Identifier: GO:0061441
Parent terms: is a artery morphogenesis; part of kidney vasculature morphogenesis
